Relations of Homo sapiens KCNQ2 in curated interaction databases, through Pathway Commons

KCNQ2 interacts with ARIH2 (IntAct/BioGRID/HPRD) [PMID 16169070]; BTG3 (IntAct) [PMID 35914814]; CALM1 (BioGRID/HPRD) [PMID 12032157]; CALM2 (BioGRID/HPRD) [PMID 12032157]; CALM3 (BioGRID/HPRD) [PMID 12032157]; GOLM1 (IntAct/BioGRID) [PMID 26186194, 28514442, 33961781]; GRIK1 (IntAct) [PMID 35914814]; KCNQ1 (BioGRID) [PMID 12524525]; KCNQ3 (BioGRID/HPRD) [PMID 12524525, 12890507]; P4HB (IntAct/BioGRID) [PMID 30021884]; PRKCA (HPRD) [PMID 12754513]; TOP3B (BioGRID) [PMID 35748872]; TRIM25 (BioGRID) [PMID 29117863].
KCNQ2 is in a complex with KCNQ3 (CORUM) [PMID 10781098].